# HEY2 (hes related family bHLH transcription factor with YRPW motif 2)

Organism: Homo sapiens
Source: ChEA3 tissue library, colon
Content: genes co-expressed with the factor in samples of this tissue

Co-expressed genes (300):
IGKV1-37, OR7E43P, RP5-1055C14.6, RP11-629P16.1, OR1A2, CYCSP35, WNT1, SPATA31B1P, RP11-445P17.5, CHCHD4P4, RP11-365O16.5, TSSK1B, PDC, RP11-46A10.6, RP11-161H23.8, IGKV1-9, NF1P10, CALHM1, SMIM10, KRTAP10-12, IGKV1D-16, E2F3P1, RP11-289I10.2, IGLV3-22, CLIC4P1,
LIMS4, CD8B2, CRYGN, RP11-288G3.3, RPL12P44, FOXS1, RPL21P109, UROC1, TBXT, TUBG1P, NELL2, CKMT2, IGKV1-8, MRPS36P5, AC090018.1, KRT18P58, MYH7B, BTG4, FGF3, KRT8P43, PASD1, STRA6, RP11-214N16.2, RP11-19J5.1, EN2,
PVRIG2P, KRT74, MYMK, PADI3, IGLV3-27, RP11-485B17.5, CHRND, MUCL1, RPL12P35, DKK4, EIF4EBP2P2, ANO4, HSPD1P18, FAM8A5P, AC087762.1, GSX1, RP11-69M1.1, FRG1GP, RP11-293B20.2, WNT6, RP11-655M14.4, RP11-356I18.1, KRT83, ARHGAP42P3, RASL11B,
MED10, XXBAC-BPG248L24.12, RARRES2P11, PSG1, IGHV4-39, ACTN1, OR52I2, CFAP119, NGFR, SP5, BIN2P2, SCN5A, NRSN2, GS1-124K5.9, CCL26, AC079355.1, TNP1, PGDP1, ERVMER34-1, CEACAMP7, RBP1, TSNAXIP1, AC074367.1, FAM43B, KRT23,
SPRR3, DUXAP2, RP11-419M24.5, CH507-396I9.7, GALR3, KCNJ5, FAM163A, ALK, COL9A3, CST9, IGKV2-4, IGLV9-49, S100A3, TNRC18P2, RP11-80I15.1, RASGRF1, MRGPRE, PKMP5, RP11-529H22.1, PSG10P, CPZ, TSPAN9, AL356053.1, ADAMTSL2, GPX5,
FGF20, DBH, RP4-635A23.4, LOXL4, ACTRT3, TPT1P2, SPDYE12, RP11-535M15.2, WFDC9, ZDHHC9, RP13-77O11.12, CTD-2666L21.3, RPL21P123, RP11-336N8.1, DEPDC7, SPATA19, PRKRA, RP13-77O11.11, CTB-75G16.1, GLI3, RHBDF1P1, FXNP2, IGKV1OR9-2, PRR9, APCDD1,
TRPV2, IGHV3-60, KRT84, SDCBPP2, HMGN1P14, RPL7P59, RP11-763B22.11, ARF4P1, CH507-42P11.1, WFS1, PPP1R26P4, CNPY1, TIGD7, PRELID1P4, SLC6A18, C1GALT1C1L, OR7E163P, MBD3L1, EIF3LP2, SYK, YWHAEP5, ANKRD65, PRR13P3, SSX19P, UBE2V1P10,
DCD, SLC2A3, RP11-666A20.3, ANXA2P1, APEX2, GSTM5P1, C8orf88, TCEAL4, AP1S2, OR7E19P, RP11-666O2.4, TMEM163, CEP112, GOLGA8O, RIMBP2, EPDR1, RPS13P2, SLC48A1, CCDC116, MTND2P21, TRAF6P1, IFI27L2, FOXL2, RP11-615J4.4, PIP4P2,
MTATP6P11, RP11-98L5.4, PPP1R11P1, TXNDC11, THY1, GUCY2GP, METTL9, IGFL1P1, PPFIBP1, FTH1P10, HNRNPA3P12, MORF4L1P1, MARCHF4, CEACAMP8, NAP1L6P, LRRC4C, CTB-70D19.1, IMPDH1P4, IL15RA, TRAV22, TVP23C-CDRT4, ACTG1P20, RP4-576H24.4, CLSTN2, CALHM3,
FSCN1P1, RP11-296O14.1, SMCO2, JPH3, GABRA3, LTC4S, ADRA2C, GGH, DAPL1, RP11-92K2.2, KDM4D, CBS, MRPS6, CHST13, CCDC3, PSG11, GPAA1P1, ISM1, TRMT112P6, CLPTM1L, AZGP1, RP11-656G20.1, RP11-347J14.4, TRBV2, NKD1,
FGF18, CAVIN3, RPSAP5, MAMLD1, AC136616.1, ESPNP, PPP1R12BP1, SLC38A8, RP4-566D2.1, WASH4P, POM121L14P, RP13-150K15.1, RPL19P14, PM20D1, PRR18, IGKV3D-7, IGKV1-27, RAD21L1, CUL4B, SLC7A8, DAMA-236L13.19, KIF26B, IGKV1D-17, MAGEB6B, HMGN1P9,
MYL11, APOBEC3D, ANP32BP1, AC006042.8, TEX261, MAP7D2, PLOD3, LRRC37A13P, IGKV1-33, RP11-365D9.1, IGKV2D-24, CST9LP2, SEPTIN4, RLBP1, GAPDHP63, RPSAP75, RP11-297L17.6, TAFA5, CHST11, YWHAZP4, ZFP69B, GAD1, KCNK15, RNASE7, ZG16B
